# gonad vesiculated WBPhenotype:0001979

Organism: Caenorhabditis elegans
Source: WormEnrichr library Phenotypes WormBase 2018
Set type: genes associated with a phenotype

Genes (203):
abcf-1, aco-2, atad-3, atln-1, atp-1, atp-3, atp-4, B0250.3, bcas-2, bud-31, byn-1, C02F5.12, C37C3.2, cap-1, cars-1, cars-2, ccf-1, ccm-3, cct-4, cdc-25.1, cdk-1, cgh-1, cpsf-1, csn-6, ctps-1,
cyc-2.1, dars-1, dhc-1, dlc-1, E03H4.8, eef-1A.1, eef-1G, efr-3, eftu-2, eif-1, eif-2Bdelta, eif-2beta, eif-2gamma, eif-3.C, eif-3.I, ekl-7, erfa-1, erfa-3, F01G10.9, F59C6.12, fars-1, gars-1, gck-1, gld-1, gld-2,
grl-10, his-47, his-57, his-61, his-65, his-68, hsp-1, hsp-4, ifet-1, iff-1, ifg-1, imb-3, ints-4, kdp-1, kin-18, kin-19, lars-1, let-502, let-70, let-754, lin-41, lin-45, lpd-2, lsm-5, mog-5,
mrg-1, mrpl-47, mrps-10, mup-4, nars-1, ndab-2, ndub-10, ned-8, noca-1, npp-10, npp-7, nud-1, paa-1, pab-1, pas-3, pas-4, pas-5, pas-6, pbs-1, pbs-2, pbs-3, pbs-4, pbs-5, pbs-6, pbs-7,
pcf-11, pigb-1, plrg-1, ppk-1, prp-19, prp-4, prp-8, ran-1, ran-2, rike-1, rnr-2, rpb-2, rpl-10a, rpl-10L, rpl-11.1, rpl-12, rpl-14, rpl-15, rpl-17, rpl-18A, rpl-19, rpl-21, rpl-22, rpl-23, rpl-23A.2,
rpl-24, rpl-26, rpl-3, rpl-30, rpl-31, rpl-35, rpl-36, rpl-36A, rpl-39, rpl-4, rpl-5, rpl-6, rpl-7, rpl-7A, rpl-8, rpl-9, rplp-0, rpn-1, rpn-2, rpn-3, rpn-6.1, rpn-7, rps-11, rps-12, rps-13,
rps-16, rps-17, rps-18, rps-19, rps-2, rps-20, rps-21, rps-23, rps-24, rps-26, rps-27A, rps-28, rps-29, rps-3A, rps-6, rps-9, rpt-1, rpt-3, rpt-4, rpt-5, rrsr-1, sftb-1, skp-1, snr-2, snr-4,
snr-5, snr-6, snr-7, spg-7, spk-1, stt-3, syf-3, syx-18, syx-5, szy-4, T01C3.11, T07A9.14, tba-1, tbg-1, teg-4, timm-23, tomm-40, trcs-2, uaf-2, uba-1, ubq-1, ubq-2, vps-4, wee-1.3, Y48G8AL.7,
Y54F10AR.1, Y57E12AL.6, Y73B3A.18
